REACTOME_ANTIGEN_ACTIVATES_B_CELL_RECEPTOR_BCR_LEADING_TO_GENERATION_OF_SECOND_MESSENGERS
Mus musculus, MSigDB 2026.2.Mm, Reactome pathways

Antigen activates B Cell Receptor (BCR) leading to generation of second messengers

Exact source: R-MMU-983695

Members (126):
- Ighv8-6 (immunoglobulin heavy variable 8-6)
- Igkv20-101-2 (immunoglobulin kappa chain variable 20-101-2)
- Ighv14-1 (immunoglobulin heavy variable 14-1)
- Grb2 (growth factor receptor bound protein 2)
- Ighv8-13 (immunoglobulin heavy variable 8-13)
- Ighv1-67 (immunoglobulin heavy variable 1-67)
- Igkv2-137 (immunoglobulin kappa chain variable 2-137)
- Ighv1-7 (immunoglobulin heavy variable 1-7)
- Btk (Bruton agammaglobulinemia tyrosine kinase)
- Ighv1-77 (immunoglobulin heavy variable 1-77)
- Igll1 (immunoglobulin lambda-like polypeptide 1)
- Ighv1-55 (immunoglobulin heavy variable 1-55)
- Ighv1-11 (immunoglobulin heavy variable 1-11)
- Igkv1-131 (immunoglobulin kappa variable 1-131)
- Ighv3-5 (immunoglobulin heavy variable 3-5)
- Plcg2 (phospholipase C, gamma 2)
- Igkv1-135 (immunoglobulin kappa variable 1-135)
- Ighv5-6 (immunoglobulin heavy variable 5-6)
- Ighv1-80 (immunoglobulin heavy variable 1-80)
- Ighv1-31 (immunoglobulin heavy variable 1-31)
- Ighv1-63 (immunoglobulin heavy variable 1-63)
- Ighv1-15 (immunoglobulin heavy variable 1-15)
- Ighv1-20 (immunoglobulin heavy variable 1-20)
- Stim1 (stromal interaction molecule 1)
- Igkv1-132 (immunoglobulin kappa variable 1-132)
- Ighv1-59 (immunoglobulin heavy variable 1-59)
- Itpr1 (inositol 1,4,5-trisphosphate receptor 1)
- Ighv4-1 (immunoglobulin heavy variable 4-1)
- Ighv12-3 (immunoglobulin heavy variable 12-3)
- Igkv15-103 (immunoglobulin kappa chain variable 15-103)
- Sos1 (SOS Ras/Rac guanine nucleotide exchange factor 1)
- Ighv1-72 (immunoglobulin heavy variable 1-72)
- Ighv1-75 (immunoglobulin heavy variable 1-75)
- Ighv1-64 (immunoglobulin heavy variable 1-64)
- Ighv1-81 (immunoglobulin heavy variable 1-81)
- Ighv3-4 (immunoglobulin heavy variable 3-4)
- Ighv1-53 (immunoglobulin heavy variable 1-53)
- Ighv5-9-1 (immunoglobulin heavy variable 5-9-1)
- Ighv15-2 (immunoglobulin heavy variable 15-2)
- Sh3kbp1 (SH3-domain kinase binding protein 1)
- Ighv8-2 (immunoglobulin heavy variable 8-2)
- Ighv1-18 (immunoglobulin heavy variable 1-18)
- Ighv3-6 (immunoglobulin heavy variable 3-6)
- Ighv5-16 (immunoglobulin heavy variable 5-16)
- Ighv1-12 (immunoglobulin heavy variable 1-12)
- Ighv14-4 (immunoglobulin heavy variable 14-4)
- Ighv11-2 (immunoglobulin heavy variable 11-2)
- Iglc2 (immunoglobulin lambda constant 2)
- Ighv1-42 (immunoglobulin heavy variable 1-42)
- Igkv2-109 (immunoglobulin kappa variable 2-109)
- Ighv8-9 (immunoglobulin heavy variable 8-9)
- Iglc1 (immunoglobulin lambda constant 1)
- Igkv13-85 (immunoglobulin kappa chain variable 13-85)
- Ighv1-71 (immunoglobulin heavy variable 1-71)
- Ighv1-4 (immunoglobulin heavy variable 1-4)
- Cd79b (CD79B antigen)
- Ighv1-85 (immunoglobulin heavy variable 1-85)
- Ighv1-58 (immunoglobulin heavy variable 1-58)
- Ighv1-62-3 (immunoglobulin heavy variable 1-62-3)
- Igkv17-121 (immunoglobulin kappa variable 17-121)
- Cd22 (CD22 antigen)
- Ighv8-4 (immunoglobulin heavy variable 8-4)
- Ighv1-61 (immunoglobulin heavy variable 1-61)
- Ighv1-39 (immunoglobulin heavy variable 1-39)
- Ighv5-12 (immunoglobulin heavy variable 5-12)
- Ighv1-52 (immunoglobulin heavy variable 1-52)
- Igkv1-35 (immunoglobulin kappa variable 1-35)
- Ighv1-76 (immunoglobulin heavy variable 1-76)
- Ighv1-22 (immunoglobulin heavy variable 1-22)
- Ighv1-19 (immunoglobulin heavy variable 1-19)
- Ighv14-3 (immunoglobulin heavy variable 14-3)
- Blnk (B cell linker)
- Ighv1-36 (immunoglobulin heavy variable 1-36)
- Ighv1-37 (immunoglobulin heavy variable 1-37)
- Igkv8-21 (immunoglobulin kappa variable 8-21)
- Ighv8-5 (immunoglobulin heavy variable 8-5)
- Ighv1-23 (immunoglobulin heavy variable 1-23)
- Ptpn6 (protein tyrosine phosphatase, non-receptor type 6)
- Ighv1-66 (immunoglobulin heavy variable 1-66)
- Dapp1 (dual adaptor for phosphotyrosine and 3-phosphoinositides 1)
- Ighv5-4 (immunoglobulin heavy variable 5-4)
- Ighv14-2 (immunoglobulin heavy variable 14-2)
- Pik3cd (phosphatidylinositol-4,5-bisphosphate 3-kinase catalytic subunit delta)
- Ighv3-3 (immunoglobulin heavy variable 3-3)
- Ighv3-1 (immunoglobulin heavy variable 3-1)
- Ighv5-9 (immunoglobulin heavy variable 5-9)
- Igkv12-98 (immunoglobulin kappa variable 12-98)
- Ighv1-82 (immunoglobulin heavy variable 1-82)
- Ighv1-24 (immunoglobulin heavy variable 1-24)
- Ighv1-84 (immunoglobulin heavy variable 1-84)
- Ighv11-1 (immunoglobulin heavy variable 11-1)
- Cd79a (CD79A antigen (immunoglobulin-associated alpha))
- Ighv1-49 (immunoglobulin heavy variable 1-49)
- Pik3ap1 (phosphoinositide-3-kinase adaptor protein 1)
- Igkv1-133 (immunoglobulin kappa variable 1-133)
- Ighv1-50 (immunoglobulin heavy variable 1-50)
- Ighv1-62-2 (immunoglobulin heavy variable 1-62-2)
- Igkv18-36 (immunoglobulin kappa chain variable 18-36)
- Ighv8-12 (immunoglobulin heavy variable 8-12)
- Ighv1-34 (immunoglobulin heavy variable 1-34)
- Ighv5-2 (immunoglobulin heavy variable 5-2)
- Ighv1-54 (immunoglobulin heavy variable 1-54)
- Nck1 (non-catalytic region of tyrosine kinase adaptor protein 1)
- Ighv1-78 (immunoglobulin heavy variable 1-78)
- Ighv1-16 (immunoglobulin heavy variable 1-16)
- Ighv3-8 (immunoglobulin heavy variable 3-8)
- Ighv8-11 (immunoglobulin heavy variable 8-11)
- Ighv1-26 (immunoglobulin heavy variable 1-26)
- Ighv1-5 (immunoglobulin heavy variable 1-5)
- Ighv1-56 (immunoglobulin heavy variable 1-56)
- Syk (spleen tyrosine kinase)
- Ighv1-47 (immunoglobulin heavy variable 1-47)
- Ighv1-43 (immunoglobulin heavy variable 1-43)
- Cd19 (CD19 antigen)
- Itpr3 (inositol 1,4,5-triphosphate receptor 3)
- Ighv1-69 (immunoglobulin heavy variable 1-69)
- Itpr2 (inositol 1,4,5-triphosphate receptor 2)
- Trpc1 (transient receptor potential cation channel, subfamily C, member 1)
- Ighv1-74 (immunoglobulin heavy variable 1-74)
- Vav1 (vav guanine nucleotide exchange factor 1)
- Ighv8-8 (immunoglobulin heavy variable 8-8)
- Igkv11-125 (immunoglobulin kappa variable 11-125)
- Ighv1-9 (immunoglobulin heavy variable 1-9)
- Ighv5-12-4 (immunoglobulin heavy variable 5-12-4)
- Pik3r1 (phosphoinositide-3-kinase regulatory subunit 1)
- Igkv13-84 (immunoglobulin kappa chain variable 13-84)
